Organism: Homo sapiens
Source: Harmonizome dataset GeneRIF Biological Term Annotations
Set type: biological term
Association: gene-biological term associations from literature-supported statements describing functions of genes
Measurement: association by literature curation

Genes (15):
- TRPC1 (transient receptor potential cation channel subfamily C member 1)
- RAC1 (Rac family small GTPase 1)
- PAOX (polyamine oxidase)
- ASS1 (argininosuccinate synthase 1)
- STIM1 (stromal interaction molecule 1)
- TNF (tumor necrosis factor)
- STIM2 (stromal interaction molecule 2)
- SLC3A2 (solute carrier family 3 member 2)
- SAT1 (spermidine/spermine N1-acetyltransferase 1)
- TLR2 (toll like receptor 2)
- CDH1 (cadherin 1)
- SMOX (spermine oxidase)
- MAPT (microtubule associated protein tau)
- MYC (MYC proto-oncogene, bHLH transcription factor)
- RB1 (RB transcriptional corepressor 1)

Gene list: polyamines
